Organism: Drosophila melanogaster
Source: FlyBase phenotype annotations (phenotypic class, or the anatomical structure affected)

Genes whose perturbation gives this phenotype (1):
- fzr (fizzy-related): fzr<G0326> (dorsal closure stage) PMID:29898917; fzr<ie28> (dorsal closure stage) PMID:29898917

Phenotype: pore complex
